Organism: Candida albicans SC5314
Source: Candida Genome Database phenotype annotations

Genes whose perturbation gives this phenotype (1):
- CCZ1: null, homozygous diploid, classical genetics PMID:26471407

Phenotype: metal resistance: decreased (zinc cation)
Parent terms: is a metal resistance: decreased
